microRNA set: ACCUCUG
Species: Mus musculus
Database: miEAA, miRBase Seed family mature

microRNAs (1):
mmu-miR-1927
